Organism: Mus musculus
Source: miEAA, GO Annotations indirect mature

microRNAs (33):
mmu-miR-466k mmu-miR-669m-5p mmu-miR-1187 mmu-miR-466i-3p mmu-miR-466m-5p mmu-miR-329-3p mmu-miR-467f mmu-miR-466p-5p mmu-miR-466h-5p mmu-miR-362-5p mmu-miR-5135 mmu-miR-511-3p mmu-miR-297a-5p mmu-miR-669f-3p mmu-miR-129-5p mmu-miR-181a-5p mmu-miR-466n-5p mmu-miR-466l-5p mmu-miR-466d-5p mmu-miR-466a-5p mmu-miR-324-3p mmu-miR-1198-5p mmu-miR-466f-3p mmu-miR-297b-5p mmu-miR-466q
mmu-miR-743b-3p mmu-miR-362-3p mmu-miR-19b-3p mmu-miR-297c-5p mmu-miR-466i-5p mmu-miR-743a-3p mmu-miR-466j mmu-miR-466e-5p

microRNA set: early endosome to Golgi transport (GO:0034498)
